# Charcot-Marie-tooth disease axonal type 2LL

Organism: Homo sapiens
Source: Rat Genome Database disease ontology annotations
Evidence codes: IAGP association of genotype and phenotype

A Charcot-Marie-Tooth disease type 2 characterized by childhood-onset progressive gait difficulties, distal muscle weakness and atrophy, and areflexia that has material basis in compound heterozygous mutation in the DARS2 gene, encoding mitochondrial aspartyl-tRNA synthetase, on chromosome 1q25.

Genes annotated directly (1):
- DARS2 (aspartyl-tRNA synthetase 2, mitochondrial): IAGP from ClinVar; IAGP from OMIM; IAGP from ClinVar PMID:28492532

Identifier: DOID:0070839
Synonyms: CMT2LL
Parent terms: is a Charcot-Marie-Tooth disease type 2; is a autosomal recessive disease
